in situ carcinoma
Mus musculus, Rat Genome Database disease ontology annotations

A carcinoma that is an early development defined by the absence of invasion of surrounding tissues.

Identifier: DOID:8719
Synonyms: Intraepithelial Carcinoma; Intraepithelial Neoplasm; Intraepithelial Neoplasms; Preinvasive Carcinoma
Parent terms: is a pre-malignant neoplasm; is a carcinoma
Child terms with annotated genes: oral cavity carcinoma in situ (1); adenocarcinoma in situ (1); prostate carcinoma in situ (51); breast carcinoma in situ (58); uterus carcinoma in situ (48)
Evidence codes: IMP mutant phenotype; ISO sequence orthology

Genes annotated directly (26):
- Alox5 (arachidonate 5-lipoxygenase): ISO PMID:16024599
- Akt1 (Akt serine/threonine kinase 1): ISO PMID:16341149
- Ace (angiotensin I converting enzyme): IMP PMID:19880966
- Igf2r (insulin-like growth factor 2 receptor): ISO PMID:8649861
- Ctnnb1 (catenin beta 1): ISO PMID:9496256
- Cdkn2a (cyclin dependent kinase inhibitor 2A): ISO PMID:18234280
- Xrcc1 (X-ray repair complementing 1): ISO PMID:21530494
- Pou5f1 (POU domain, class 5, transcription factor 1): ISO PMID:17996359
- Angpt1 (angiopoietin 1): ISO PMID:15459484
- Sfrp1 (secreted frizzled-related protein 1): ISO PMID:15123780
- Ccnb1 (cyclin B1): ISO PMID:12610511
- Casp1 (caspase 1): ISO PMID:17375183
- Runx3 (runt related transcription factor 3): ISO PMID:19763613
- Mki67 (antigen identified by monoclonal antibody Ki 67): ISO PMID:20350215
- Zfp354a (zinc finger protein 354A): ISO PMID:9788609
- Ptgs2 (prostaglandin-endoperoxide synthase 2): IMP PMID:17652141; ISO from CTD PMID:10582676; ISO PMID:18617777
- Pdpn (podoplanin): ISO PMID:16736189
- Esr1 (estrogen receptor 1 (alpha)): ISO PMID:17924141
- Igfbp6 (insulin-like growth factor binding protein 6): ISO PMID:15123780
- Alpl (alkaline phosphatase, liver/bone/kidney): ISO PMID:10547581
- Pten (phosphatase and tensin homolog): ISO PMID:17349568
- Pdgfra (platelet derived growth factor receptor, alpha polypeptide): ISO PMID:8610136
- Ptges (prostaglandin E synthase): ISO PMID:14499677; ISO PMID:14871981
- Esr2 (estrogen receptor 2 (beta)): ISO PMID:17924141
- Sfn (stratifin): ISO PMID:11896620
- Rb1 (RB transcriptional corepressor 1): ISO PMID:12754735

Further genes annotated to more specific terms (122):
- Prss8 (serine protease 8 (prostasin))
- Prkca (protein kinase C, alpha)
- H2-Eb1 (histocompatibility 2, class II antigen E beta)
- Erbb3 (erb-b2 receptor tyrosine kinase 3)
- Creb3l4 (cAMP responsive element binding protein 3-like 4)
- Mgp (matrix Gla protein)
- Src (src proto-oncogene, non-receptor tyrosine kinase)
- Bnip3 (BCL2/adenovirus E1B interacting protein 3)
- Trp63 (transformation related protein 63)
- Socs3 (suppressor of cytokine signaling 3)
- Sdha (succinate dehydrogenase complex, subunit A, flavoprotein (Fp))
- Msh6 (mutS homolog 6)
- Lrp1 (low density lipoprotein receptor-related protein 1)
- Msh2 (mutS homolog 2)
- Fasl (Fas ligand)
- Ldhb (lactate dehydrogenase B)
- Myc (Myc proto-oncogene, bHLH transcription factor)
- Fgf6 (fibroblast growth factor 6)
- Fosl1 (fos-like antigen 1)
- Nuf2 (NUF2, NDC80 kinetochore complex component)
- Erbb4 (erb-b2 receptor tyrosine kinase 4)
- Il1b (interleukin 1 beta)
- Pim1 (Pim1, proto-oncogene, serine/threonine kinase)
- Dnmt1 (DNA methyltransferase 1)
- Gen1 (GEN1, Holliday junction 5' flap endonuclease)
- Birc5 (baculoviral IAP repeat-containing 5)
- Ca9 (carbonic anhydrase 9)
- Rxra (retinoid X receptor alpha)
- Cdkn1b (cyclin dependent kinase inhibitor 1B)
- Akr1c18 (aldo-keto reductase family 1, member C18)
- Trp73 (transformation related protein 73)
- Ctnna1 (catenin alpha 1)
- Atm (ataxia telangiectasia mutated)
- Dlg1 (discs large MAGUK scaffold protein 1)
- Aurkb (aurora kinase B)
- Flt1 (FMS-like tyrosine kinase 1)
- Casp6 (caspase 6)
- Skp2 (S-phase kinase-associated protein 2)
- Timp4 (tissue inhibitor of metalloproteinase 4)
- Pak2 (p21 (RAC1) activated kinase 2)
- Btg2 (BTG anti-proliferation factor 2)
- Slc2a1 (solute carrier family 2 (facilitated glucose transporter), member 1)
- Cyp19a1 (cytochrome P450, family 19, subfamily a, polypeptide 1)
- Adam9 (ADAM metallopeptidase domain 9)
- Ccnd2 (cyclin D2)
- Hif1a (hypoxia inducible factor 1, alpha subunit)
- Carm1 (coactivator-associated arginine methyltransferase 1)
- Smad4 (SMAD family member 4)
- Klk10 (kallikrein related-peptidase 10)
- Anxa1 (annexin A1)
- Mmp2 (matrix metallopeptidase 2)
- Cadm1 (cell adhesion molecule 1)
- Map2k6 (mitogen-activated protein kinase kinase 6)
- Csf1r (colony stimulating factor 1 receptor)
- Rela (Rela proto-oncogene, NFKB subunit)
- Socs1 (suppressor of cytokine signaling 1)
- Vegfa (vascular endothelial growth factor A)
- Stk11 (serine/threonine kinase 11)
- Lztr1 (leucine-zipper-like transcriptional regulator, 1)
- Ang (angiogenin, ribonuclease, RNase A family, 5)
- Stat5a (signal transducer and activator of transcription 5A)
- Hdac2 (histone deacetylase 2)
- Tert (telomerase reverse transcriptase)
- Mir21a (microRNA 21a)
- Ccne1 (cyclin E1)
- Hdac1 (histone deacetylase 1)
- Hdac6 (histone deacetylase 6)
- Nbn (nibrin)
- Top2b (topoisomerase (DNA) II beta)
- Cd46 (CD46 antigen, complement regulatory protein)
- Mmp9 (matrix metallopeptidase 9)
- Igf1 (insulin-like growth factor 1)
- Brca2 (breast cancer 2, early onset)
- Map2k4 (mitogen-activated protein kinase kinase 4)
- Brca1 (breast cancer 1, early onset)
- Igfbp3 (insulin-like growth factor binding protein 3)
- Fgf8 (fibroblast growth factor 8)
- Thrb (thyroid hormone receptor beta)
- Srsf1 (serine and arginine-rich splicing factor 1)
- Slc30a4 (solute carrier family 30 (zinc transporter), member 4)
- Trp53 (transformation related protein 53)
- Terc (telomerase RNA component)
- Tymp (thymidine phosphorylase)
- Stat3 (signal transducer and activator of transcription 3)
- Timp2 (tissue inhibitor of metalloproteinase 2)
- Pgr (progesterone receptor)
- Tlr9 (toll-like receptor 9)
- Cd274 (CD274 antigen)
- Fzd4 (frizzled class receptor 4)
- Ccnd1 (cyclin D1)
- Hoxb13 (homeobox B13)
- Pdcd1 (programmed cell death 1)
- Notch4 (notch 4)
- Gstp1 (glutathione S-transferase, pi 1)
- Ccng1 (cyclin G1)
- Fancf (Fanconi anemia, complementation group F)
- Apex1 (apurinic/apyrimidinic endonuclease 1)
- Fgfr2 (fibroblast growth factor receptor 2)
- Areg (amphiregulin)
- Erbb2 (erb-b2 receptor tyrosine kinase 2)
- Ptk2 (PTK2 protein tyrosine kinase 2)
- St14 (suppression of tumorigenicity 14 (colon carcinoma))
- Phb1 (prohibitin 1)
- Map2k7 (mitogen-activated protein kinase kinase 7)
- Cdkn2b (cyclin dependent kinase inhibitor 2B)
- Kras (Kras proto-oncogene, GTPase)
- Aurka (aurora kinase A)
- Cdh1 (cadherin 1)
- Ar (androgen receptor)
- Bcl2 (B cell leukemia/lymphoma 2)
- Mlh1 (mutL homolog 1)
- Palb2 (partner and localizer of BRCA2)
- Top2a (topoisomerase (DNA) II alpha)
- Fgfr1 (fibroblast growth factor receptor 1)
- Mt2 (metallothionein 2)
- Tff1 (trefoil factor 1)
- Amacr (alpha-methylacyl-CoA racemase)
- Cdk4 (cyclin dependent kinase 4)
- Xiap (X-linked inhibitor of apoptosis)
- Lef1 (lymphoid enhancer binding factor 1)
- Cdkn1a (cyclin dependent kinase inhibitor 1A)
- Socs2 (suppressor of cytokine signaling 2)
